# barbed-end actin filament capping

Organism: Homo sapiens
Source: Harmonizome dataset GO Biological Process Annotations 2023
Set type: biological process
Association: gene-biological process associations from curated gene annotations
Measurement: association by literature curation

The binding of a protein or protein complex to the barbed (or plus) end of an actin filament, thus preventing the addition, exchange or removal of further actin subunits. (Gene Ontology, GO_0051016)

Genes (19):
- SVIL (supervillin)
- FLII (FLII actin remodeling protein)
- TWF1 (twinfilin actin binding protein 1)
- ADD2 (adducin 2)
- ADD1 (adducin 1)
- TWF2 (twinfilin actin binding protein 2)
- SCIN (scinderin)
- VIL1 (villin 1)
- GSN (gelsolin)
- CAPZB (capping actin protein of muscle Z-line subunit beta)
- ADD3 (adducin 3)
- EPS8 (EGFR pathway substrate 8, signaling adaptor)
- AVIL (advillin)
- CAPZA1 (capping actin protein of muscle Z-line subunit alpha 1)
- VILL (villin like)
- CAPZA2 (capping actin protein of muscle Z-line subunit alpha 2)
- TRIOBP (TRIO and F-actin binding protein)
- CAPG (capping actin protein, gelsolin like)
- CAPZA3 (capping actin protein of muscle Z-line subunit alpha 3)

Link: http://amigo.geneontology.org/amigo/term/GO_0051016
